# MP_ABNORMAL_SPERM_MITOCHONDRIAL_MORPHOLOGY

Organism: Mus musculus
Source: MSigDB 2026.2.Mm, Mammalian Phenotype Ontology

any structural anomaly of the semiautonomous, self replicating organelles in the sperm mitochondrial sheath

Members (22):
- AU040320 (expressed sequence AU040320)
- Cfap119 (cilia and flagella associated protein 119)
- Fbxo24 (F-box protein 24)
- Gpx4 (glutathione peroxidase 4)
- Lancl1 (LanC (bacterial lantibiotic synthetase component C)-like 1)
- Lrrc46 (leucine rich repeat containing 46)
- Mff (mitochondrial fission factor)
- Morn2 (MORN repeat containing 2)
- Ncoa5 (nuclear receptor coactivator 5)
- Pfn3 (profilin 3)
- Pla2g3 (phospholipase A2, group III)
- Septin4 (septin 4)
- Slc26a8 (solute carrier family 26, member 8)
- Slirp (SRA stem-loop interacting RNA binding protein)
- Spef2 (sperm flagellar 2)
- Spem2 (SPEM family member 2)
- Taldo1 (transaldolase 1)
- Tbc1d21 (TBC1 domain family, member 21)
- Tex44 (testis expressed 44)
- Vdac3 (voltage-dependent anion channel 3)
- Vps13a (vacuolar protein sorting 13A)
- Zfy2 (zinc finger protein 2, Y-linked)

Exact source: MP:0014465
